Organism: Rattus norvegicus
Source: Alliance of Genome Resources disease annotations
Evidence codes: IEA electronic annotation

Associated genes (1):
- Ttc12 (tetratricopeptide repeat domain 12): implicated via orthology, IEA based on TTC12 (Hsa)

Disease: primary ciliary dyskinesia 45
A primary ciliary dyskinesia characterized by absence of inner dynein arms with some axonemal disorganization in airway epithelial cells, absence of both inner and outer dynein arms in sperm from infertile male patients, recurrent sinopulmonary infections, defective mucociliary clearance, and absence of laterality defects that has material basis in homozygous or compound heterozygous mutation in the TTC12 gene on chromosome 11q23.2.
Identifier: DOID:0111857
Synonyms: CILD45; primary ciliary dyskinesia 45 without situs inversus; TTC12-RELATED CONDITION
Parent terms: is a autosomal recessive disease; is a primary ciliary dyskinesia
